citrate synthase activity
Caenorhabditis elegans, Gene Ontology annotations

Catalysis of the reaction: acetyl-CoA + H2O + oxaloacetate = citrate + CoA.

Identifier: GO:0036440
Synonyms: citrate (Re)-synthase activity; citrate (Si)-synthase activity
Parent terms: is a acyltransferase activity, acyl groups converted into alkyl on transfer
Aspect: molecular function
Evidence codes: IBA biological aspect of ancestor; IEA electronic annotation; ISS sequence or structural similarity

Genes annotated directly (1):
- cts-1 (putative citrate synthase, mitochondrial): enables, IEA; ISS; IBA
